dystroglycan complex
Xenopus tropicalis, Gene Ontology annotations

A protein complex that includes alpha- and beta-dystroglycan, which are alternative products of the same gene; the laminin-binding component of the dystrophin-associated glycoprotein complex, providing a link between the subsarcolemmal cytoskeleton (in muscle cells) and the extracellular matrix. Alpha-dystroglycan is an extracellular protein binding to alpha-laminin and to beta-dystroglycan; beta-dystroglycan is a transmembrane protein which binds alpha-dystroglycan and dystrophin.

Identifier: GO:0016011
Parent terms: is a plasma membrane protein complex; part of dystrophin-associated glycoprotein complex
Child terms with annotated genes: sarcoglycan complex (6)
Aspect: cellular component
Evidence codes: IBA biological aspect of ancestor

Genes annotated directly (1):
- dag1 (dystroglycan 1): part of, IBA

Further genes annotated to more specific terms (6):
sgce, sgcb, sgcz, sgca, sgcg, sgcd
